Ademetionine
Homo sapiens, DSigDB

Evidence: text mining of abstracts

Genes named with it (62):
- ACACA (acetyl-CoA carboxylase alpha): PMID 20682786, 24065059, 25028572, 24337930, 23971515
- ADK (adenosine kinase): PMID 21708264, 23020643, 22416759, 21963049, 22790542, 22889301
- AHCY (adenosylhomocysteinase): PMID 23178568, 21837278, 23532254, 22416759, 23017368, 22349223
- APP (amyloid beta precursor protein): PMID 22221883, 21812329, 19329227, 19329227, 22879628, 22879628
- AS3MT (arsenite methyltransferase): PMID 22432292, 22955273, 24853282, 24726863, 21731446, 21731446
- ATP8A2 (ATPase phospholipid transporting 8A2): PMID 21642588, 22062157, 22178228, 22717137, 23189196, 20191656
- AURKB (aurora kinase B): PMID 21597198, 20102719, 23311148, 24569088, 24569088, 21640799
- BHMT (betaine--homocysteine S-methyltransferase): PMID 22847001, 21630102, 19960281, 24769283, 22903356
- BHMT2 (betaine--homocysteine S-methyltransferase 2): PMID 22847001, 23449526, 22807109, 22209966, 23689031, 22653757
- CBS (cystathionine beta-synthase): PMID 21195648, 20026078, 20506325, 22240119, 21958115, 24412677
- CNPY2 (canopy FGF signaling regulator 2): PMID 21985704, 21985704, 24148083, 24148083, 21135097, 21135097
- COMT (catechol-O-methyltransferase): PMID 20196537, 21958159, 21904625, 22071171, 22500608, 24465277
- DDR2 (discoidin domain receptor tyrosine kinase 2): PMID 20595412, 22035019, 22687580, 21398094, 24726341, 24899176
- DNMT1 (DNA methyltransferase 1): PMID 23103529, 21518897, 20450651, 23957506, 20978746, 23980028
- DNMT3A (DNA methyltransferase 3 alpha): PMID 23684129, 21481189, 23957506, 23980028, 21549127, 22558281
- EHMT2 (euchromatic histone lysine methyltransferase 2): PMID 21495674, 22342622, 24650704, 21866297, 19957376, 22483275
- EZH2 (enhancer of zeste 2 polycomb repressive complex 2 subunit): PMID 24767850, 24367637, 23236167, 24000826, 24927133
- FEZF1 (FEZ family zinc finger 1): PMID 24412193, 23625346, 25028572, 24327423, 23971515
- GP1BB (glycoprotein Ib platelet subunit beta): PMID 23190330, 23190330, 22132967, 20380929, 20380929, 20380929
- HAVCR1 (hepatitis A virus cellular receptor 1): PMID 22579873, 22577824, 20007320, 23141873, 24842164
- HEBP1 (heme binding protein 1): PMID 22942279, 20146260, 20146260, 24126418, 24126418, 22320165
- HMOX1 (heme oxygenase 1): PMID 24046187, 24046187, 21362551, 21362551, 21297920, 24636201
- IL6 (interleukin 6): PMID 22167646, 21427236, 22159228, 24485003, 21276439, 19822164
- INS (insulin): PMID 22396448, 21910334, 20208423, 24800880, 20393596, 19960281
- ISYNA1 (inositol-3-phosphate synthase 1): PMID 23104821, 21427236, 24730561, 20930302, 22159228
- JUP (junction plakoglobin): PMID 20701694, 24782882, 23971515, 20846325, 22736107
- KLK8 (kallikrein related peptidase 8): PMID 21985704, 21985704, 23453262, 24148083, 22132967
- MADD (MAP kinase activating death domain): PMID 24018397, 21411618, 23224622, 21837751, 20797482, 24488484
- MAT2B (methionine adenosyltransferase 2 non-catalytic beta subunit): PMID 21247894, 23539621, 23814050, 22271545, 23363077, 23363077
- MMVP1 (myxomatous mitral valve prolapse 1): PMID 23870128, 21206058, 24362312, 21517845, 23028532, 23415654
- MTG1 (mitochondrial ribosome associated GTPase 1): PMID 19776234, 21227477, 22641040, 20498089, 22473375, 24055166
- MTHFR (methylenetetrahydrofolate reductase): PMID 20444942, 24286468, 20220206, 21858212, 20543064, 24024209
- MTR (5-methyltetrahydrofolate-homocysteine methyltransferase): PMID 22262097, 23014492, 23035785, 23417555, 24024209, 23032700
- MYC (MYC proto-oncogene, bHLH transcription factor): PMID 20973239, 21152119, 20663323, 21480218, 23665184
- NDUFA5 (NADH:ubiquinone oxidoreductase subunit A5): PMID 20417943, 22151477, 24327423, 21296661, 21633959
- NFKB2 (nuclear factor kappa B subunit 2): PMID 21515635, 20208423, 22159228, 23665184, 23123447, 23123447
- PHETA1 (PH domain containing endocytic trafficking adaptor 1): PMID 21498769, 24616228, 21247894, 23814050, 23189196, 21605677
- PRDX2 (peroxiredoxin 2): PMID 23974142, 22911564, 23435098, 24033595, 22123699
- PRMT1 (protein arginine methyltransferase 1): PMID 19733141, 21539310, 24100405, 20812326, 23946480, 23981144
- PRMT3 (protein arginine methyltransferase 3): PMID 20647003, 20647003, 24320160, 24320160, 21866297
- PRMT8 (protein arginine methyltransferase 8): PMID 23946480, 21952734, 25044481, 21866297, 23557020
- RNASEH2A (ribonuclease H2 subunit A): PMID 21994249, 23588207, 23588207, 23123447, 21276439
- ROS1 (ROS proto-oncogene 1, receptor tyrosine kinase): PMID 21748404, 23625346, 25028572, 23034269, 24490117, 19822164
- RSAD2 (radical S-adenosyl methionine domain containing 2): PMID 20176015, 20420911, 23237906, 20026307, 23638199, 22363738
- SET (SET nuclear proto-oncogene): PMID 21966348, 21958314, 21678921, 21454678, 21779408, 21196496
- SETD7 (SET domain containing 7, histone lysine methyltransferase): PMID 22772057, 20227379, 21454678, 21273441, 23981144, 24650704
- SIRT1 (sirtuin 1): PMID 23814050, 23415654, 23519122, 24552105, 23999818, 21633959
- SLC19A1 (solute carrier family 19 member 1): PMID 24412677, 24412677, 20083604, 20083604, 23401104
- SLC25A21 (solute carrier family 25 member 21): PMID 23771434, 20359902, 20359902, 23418509, 23588207, 20512387
- SLC7A1 (solute carrier family 7 member 1): PMID 22071171, 23034269, 22683606, 24413220, 21633959, 22736107
- SOD1 (superoxide dismutase 1): PMID 22925577, 22137339, 23804755, 20452364, 21858212, 21605677
- SRM (spermidine synthase): PMID 22222500, 20532909, 21458463, 23056524, 20359902, 20512387
- STK11 (serine/threonine kinase 11): PMID 22167646, 20815019, 23665184, 22687285, 22687285
- TAS2R62P (taste 2 receptor member 62, pseudogene): PMID 22045486, 22800463, 20573497, 21119889, 22221883, 19329227
- TNF (tumor necrosis factor): PMID 22125445, 22125445, 20382585, 21994249, 22577887, 21427236
- TNFAIP1 (TNF alpha induced protein 1): PMID 20573497, 23734218, 24445402, 20413874, 23096111, 19329227
- TP53 (tumor protein p53): PMID 21678921, 21782458, 22678405, 20196119, 23619570, 21625555
- TPMT (thiopurine S-methyltransferase): PMID 20196537, 22274639, 22274639, 23025308, 21401512
- TRMT5 (tRNA methyltransferase 5): PMID 21602303, 23887145, 20452364, 22847817, 23981144, 20980671
- TSC1 (TSC complex subunit 1): PMID 23475283, 23985780, 22202641, 21152119, 21135097, 22263639
- TSPAN1 (tetraspanin 1): PMID 20026257, 20026257, 20026257, 24205029, 24205029, 24205029
- TYMS (thymidylate synthetase): PMID 20471982, 23771434, 21269855, 21406397, 21846722, 23401104
